Organism: Schizosaccharomyces pombe
Source: PomBase single-locus phenotype annotations

Genes whose perturbation gives this phenotype (1):
- adf1 (cofilin): adf1-M3 (amino_acid_mutation, Not assayed or wild type, microscopy) PMID:22024167; adf1-M2 (amino_acid_mutation, Not assayed or wild type, microscopy) PMID:22024167

Phenotype: thick actin cables in medial region
A physical cellular phenotype observed in the vegetative growth phase of the life cycle in which cells form actin cables that are thicker than normal in the medial region of the cell.
Identifier: FYPO:0006308
Synonyms: increased actin cable thickness in medial region; thick actin cables in medial region during vegetative growth; thick actin cables in medial region of cell; thick formin-nucleated actin cables in medial region
Parent terms: is a thick actin cables
